Amebic Liver Abscess
Homo sapiens, Rat Genome Database disease ontology annotations

Single or multiple areas of PUS due to infection by any ameboid protozoa (AMEBIASIS). A common form is caused by the ingestion of ENTAMOEBA HISTOLYTICA.

Identifier: DOID:9001365
Synonyms: Abscess, Amebic, Hepatic; amebic liver abscesses; Amoebic Hepatic Abscess; Amoebic Hepatic Abscesses; Amoebic Liver Abscess; Amoebic Liver Abscesses
Parent terms: is a Liver Abscess; is a Parasitic Liver Diseases; is a amebiasis
Evidence codes: IAGP association of genotype and phenotype; IEP expression pattern; ISO sequence orthology

Genes annotated directly (5):
- HLA-DQB1 (major histocompatibility complex, class II, DQ beta 1): susceptibility, IAGP PMID:25938667
- HLA-DRB1 (major histocompatibility complex, class II, DR beta 1): susceptibility, IAGP PMID:25938667
- IL2 (interleukin 2): treatment, IEP PMID:10862314
- IL23A (interleukin 23 subunit alpha): ISO PMID:26809113
- TNF (tumor necrosis factor): treatment, IEP PMID:10862314
